Gene set: FADU
Species: Homo sapiens
Database: Enrichr library ARCHS4 Cell-lines
Set type: genes most highly and specifically expressed in a cell line or tissue across uniformly processed public RNA-seq samples
Resource: http://amp.pharm.mssm.edu/archs4

Genes (2394):
A4GALT, AADAC, AADACP1, AASS, ABCA12, ABCC12, ABCC3, ABCC9, ABCD4, ABHD17C, ABLIM2, ABO, ABRACL, ABTB1, ACAD8, ACADL, ACCS, ACCSL, ACE2, ACOT1, ACOT2, ACOT4, ACOT6, ACOT9, ACP3,
ACP7, ACSF2, ACSM6, ACTBL2, ACTG1, ACTG1P24, ACTL10, ACTL6A, ACTN1, ACTRT3, ACVR1C, ACY3, ADAD2, ADAM20, ADAM20P1, ADAM8, ADAMTS13, ADAMTS20, ADARB2, ADCY1, ADCY6, ADCY7, ADD2, ADGRF1, ADGRF3,
ADGRF4, ADGRF5P1, ADGRG1, ADGRG6, ADH1C, ADHFE1, ADIPOR2, ADIRF, ADORA2B, ADPRH, ADRB2, AEBP2, AFAP1L1, AFAP1L2, AGAP7P, AGBL2, AGBL4, AGER, AGGF1P1, AGGF1P2, AGRN, AHNAK, AHSA1, AHSA2P, AIFM3,
AIP, AK4P1, AK4P6, AK8, AKAP13, ALCAM, ALDH1A3, ALDH1L1, ALDH3A1, ALDH3B1, ALDH3B2, ALG12, ALG1L14P, ALG1L1P, ALG1L8P, ALMS1P1, ALOX12B, ALOX12P2, ALOX15, ALPG, ALPP, ALS2CL, ALX1, ALX4, AMFR,
AMIGO1, AMTN, ANAPC15, ANGEL1, ANGPT4, ANKDD1B, ANKK1, ANKRD10, ANKRD13D, ANKRD2, ANKRD20A10P, ANKRD22, ANKRD34B, ANKRD65, ANO1, ANO9, ANTXRL, ANXA1, ANXA10, ANXA3, ANXA8, ANXA8L1, AP1G1, AP1G2, AP1M2,
AP5B1, APBB3, APCDD1, APOBEC3B, APOBEC3F, APOBEC3H, APOL1, APOL3, APOL6, AQP3, ARAP1, ARAP2, ARAP3, AREG, AREL1, ARFGEF1, ARGLU1, ARHGAP23, ARHGAP27, ARHGAP29, ARHGAP40, ARHGAP6, ARHGAP8, ARHGDIB, ARHGEF16,
ARHGEF17, ARHGEF19, ARHGEF34P, ARHGEF35, ARHGEF4, ARHGEF5, ARHGEF7, ARL14, ARL14EPL, ARL16, ARL6IP1, ARL6IP1P2, ARMC8, ARPIN, ARRDC1, ARSH, ARSI, ARSJ, ARTN, ASB2, ASB7, ASB9, ASCL2, ASCL5, ASPG,
ATAD2, ATF4P1, ATF4P2, ATF6B, ATG2B, ATP1A1, ATP2A2, ATP2C1, ATP2C2, ATP5MC1P4, ATP5MC1P6, ATP6V1B1, ATP6V1C1, ATP6V1H, ATP8A2P3, ATP8B1, ATXN10, ATXN1L, ATXN7L2, AXL, B2M, B3GALNT1, B3GALT4, B3GNT3, BAIAP2,
BAIAP2L2, BANF1, BANF2, BARX1, BARX2, BBS1, BBS2, BCAM, BCL11B, BCL2L2, BCL9L, BCO1, BDKRB2, BECN2, BEND4, BEND5, BEX5, BHLHE22, BICDL1, BICDL2, BIK, BIRC3, BLCAP, BLNK, BLZF2P,
BMP3, BNC1, BNIP3P5, BRD1, BRD10, BRD3, BRD8, BRMS1, BSNDP3, BTBD7, BTBD8, BTC, BTF3P10, BTF3P6, BTN3A3, BTNL10P, BUB1B-PAK6, C1DP1, C1orf116, C1QTNF6, C7orf57, CA15P1, CA2, CABYR, CACNA1F,
CACNA1I, CACNG4, CACNG6, CADM4, CAGE1, CALB1, CALB2, CALHM3, CALM1, CALML3, CALML5, CAP1, CAPN1, CAPN13, CAPN14, CAPN3, CAPNS2, CAPSL, CARD10, CARD11, CARD16, CASP1, CASP1P2, CASP4, CATSPER1,
CATSPER4, CAV1, CAV2, CBLC, CBX1P3, CBX3P4, CBX6, CBX7, CBY2, CCDC102A, CCDC120, CCDC146, CCDC154, CCDC162P, CCDC17, CCDC185, CCDC187, CCDC188, CCDC192, CCDC197, CCDC24, CCDC39, CCDC57, CCER2, CCL17,
CCL26, CCN1, CCNA1, CCND1, CCNJL, CCNL1, CCP110, CCR3, CCR7, CCS, CD101, CD109, CD14, CD200R1, CD200R1L, CD27, CD274, CD82, CD86, CD9, CDC27P1, CDC37L1, CDC42BPG, CDC42P4, CDC50B,
CDCA4P1, CDCP1, CDH1, CDH3, CDH5, CDH8, CDK10, CDK18, CDK20, CDK2AP2, CDK3, CDK5RAP3, CDPF1, CDRT15L2, CDS1, CEACAM6, CEACAMP10, CEACAMP11, CEACAMP9, CEL, CELF6, CELP, CELSR2, CEP131, CERK,
CERS3, CFAP144, CFAP47, CFAP52, CFAP57, CFB, CFH, CFI, CFL1, CGAS, CGB7, CGN, CH25H, CHAD, CHADL, CHCHD2P6, CHCHD7, CHD3, CHMP4C, CHRM3, CHRNB4, CHRNE, CHSY1, CHTF18, CHURC1,
CIB1, CICP19, CICP3, CIMAP1C, CIT, CLCA2, CLCNKA, CLDN1, CLDN16, CLDN23, CLDN24, CLDN4, CLDN7, CLDN9, CLEC18A, CLEC18B, CLEC19A, CLEC2A, CLEC2B, CLEC2L, CLEC7A, CLIC3, CLIP1, CLIP4, CLK2,
CLK4, CLMN, CLTRN, CLUHP3, CLXN, CMPK2, CMTM2, CMTM6, CMTR2, CMYA5, CNDP2, CNGB1, CNGB3, CNKSR1, CNNM1, CNOT1, CNOT12, CNOT6LP1, CNRIP1, CNTLN, CNTN1, CNTN5, CNTNAP3, CNTNAP3P1, CNTNAP3P2,
COG4, COL11A2, COL12A1, COL16A1, COL17A1, COL23A1, COL27A1, COL28A1, COL4A1, COL4A2, COL5A3, COL7A1, COLQ, COQ6, CORO1B, CORO6, COTL1, CPA5, CPNE5, CPSF2, CPSF7, CPT1A, CPVL, CPZ, CRABP1,
CRACDL, CRB3, CREG2, CRELD2, CRHR2, CRISP3, CRISPLD1, CRISPLD2, CRLF2, CROT, CRTAC1, CRYBA2, CRYBB2, CRYBB3, CRYBG2, CRYZL1, CSF2, CSNK1D, CSNK1E, CSPG4P10, CSRNP3, CST2, CST5, CST6, CST9LP2,
CSTA, CTAGE12P, CTAGE15, CTAGE4, CTAGE8, CTBP2P5, CTNND1, CTSS, CTTN, CUL4B, CUL9, CXCL1, CXCL10, CXCL17, CXCR2, CYB561D1, CYCSP35, CYMP, CYP11A1, CYP1A1, CYP24A1, CYP26A1, CYP26B1, CYP2D6, CYP2D7,
CYP2D8P, CYP2S1, CYP2W1, CYP4F11, CYP4F33P, CYP7B1, CYRIB, CYSRT1, CYTH3, DAB2IP, DAGLA, DAPP1, DBT, DCAF13P1, DCAF4, DCP1B, DDR1, DDX11, DDX12P, DDX17, DDX19B, DDX24, DDX31, DDX39BP1, DDX47,
DDX55P1, DDX60, DDX60L, DEFB126, DEK, DENND10P1, DENND1C, DENND2D, DENR, DERL1, DGKA, DGKH, DGKZP1, DHRS9, DHX15, DHX38, DHX58, DICER1, DIO2, DKK1, DKK3, DLG1, DLK2, DLL1, DLST,
DLX3, DLX6, DMAP1, DMKN, DMRT2, DMRT3, DMRTA2, DMRTC2, DNAH12, DNAH3, DNAH5, DNAI2, DNAJA1P3, DNAJA4, DNAJB8, DNAL4, DNASE1L2, DOCK5, DOK7, DPH7, DPP3, DPP7, DPPA2P3, DPY19L4, DPYD,
DPYS, DQX1, DRAP1, DRC11, DRC9, DRICH1, DSC2, DSG1, DSG2, DSG3, DSP, DSTNP1, DTX3, DTX3L, DTX4, DUOX1, DUOXA1, DUSP5, DUSP5P2, DUSP7, DUTP2, DUX4L27, DUX4L50, DUXAP2, DYNC1LI2,
DYNLL2, E2F1, E2F3P1, E2F4, ECEL1P1, ECT2, EDAR, EDARADD, EDIL3, EDN2, EEF1A1, EFCAB11, EFCAB8, EFEMP1, EFHD2, EFL1P1, EFR3A, EFS, EGFR, EHBP1L1, EHF, EHMT1, EIF1AD, EIF1P4, EIF1P6,
EIF2B2, EIF3C, EIF3LP2, EIF4A2P1, EIF4E2P2, ELAVL2, ELAVL3, ELF3, ELFN2, ELMO1, ELMO3, ELOCP19, ELOCP21, ELOVL4, EMC10, EMC2, EME2, EMP1, EMP2, EN2, ENG, ENGASE, ENOSF1, ENPEP, ENPP5,
ENTPD8, ENTR1, ENTREP1, EOMES, EP300, EPCAM, EPDR1, EPHA1, EPHA2, EPHA6, EPHB3, EPHB6, EPHX3, EPN3, EPS8, EPS8L1, EPS8L2, EPSTI1, ERAP1, ERAP2, ERBB2, ERCC5, EREG, ERG28, ERMP1,
ESR1, ESRP1, ESRP2, ESRRG, ESX1, ESYT3, ETS1, ETV7, EVC2, EVPL, EVPLL, EWSR1, EXO5, EXOC6B, EXT1, EYA2, F11R, F2RL1, F8, F8A3, FA2H, FABP9, FADD, FADS3, FAHD2P1,
FAM110C, FAM111A, FAM157A, FAM170A, FAM181B, FAM197Y3, FAM201B, FAM25C, FAM25G, FAM50B, FAM91A1, FANK1, FAT2, FBLIM1, FBLN1, FBN2, FBP2, FBRS, FBXO27, FBXO32, FBXO34, FBXO39, FBXO43, FBXW10B, FCF1,
FCHSD1, FCMR, FER1L4, FERMT1, FEZ1, FEZF1, FGD3, FGD4, FGD5P1, FGF1, FGF12, FGF19, FGF3, FGF4, FGFBP1, FGFR2, FGFR3, FHAD1, FHIP1A, FHP1, FIBP, FIGN, FLG, FLNA, FMO4,
FMO9P, FN3KRP, FNBP1P1, FNDC7, FOSL1, FOXE1, FOXF2, FOXI1, FOXL2, FOXL2NB, FOXM1, FOXO1B, FRG1JP, FRMD5, FRMD8, FRRS1, FST, FSTL4, FTH1, FTH1P23, FUCA1P1, FUS, FUT3, FUT9, FXYD3,
FZD10, FZD6, GABRA3, GABRD, GABRP, GABRR1, GABRR2, GAD1, GAL3ST2, GALNT12, GALNT13, GALNT18, GALNT3, GALNT7, GALNT9, GALR3, GAPDH, GAPDHP40, GAPDHP52, GAPDHP62, GARIN1A, GARIN1B, GARIN5A, GART, GAS2L1P2,
GAST, GATA4, GATM, GBP1, GBP3, GBP4, GBP7, GCLC, GCLM, GCN1, GCNT1P4, GCOM1, GDA, GDF6, GGACT, GGT6, GGTLC1, GIGYF1, GJB3, GJB4, GJB5, GJB7, GLDC, GLRX5, GLULP5,
GNA15, GNAO1, GNG13, GNG3, GNGT1, GNRH2, GNRHR2P1, GOLGA2P10, GOLGA2P8, GOLGA5, GOLGA6L2, GOLGA6L3P, GOLGA7B, GOLGA8B, GOLGA8DP, GOLGA8K, GOLGA8M, GOLGA8Q, GOLGA8UP, GOT2, GPC1, GPNMB, GPR158, GPR173, GPR20,
GPR27, GPR39, GPR50, GPR78, GPR85, GPR87, GPRC5A, GPRC5B, GPRC5D, GPRC6A, GPRIN2, GPX2, GRAMD1C, GRAMD4, GRAMD4P7, GRB7, GRHL2, GRIK5, GRIN2D, GRIPAP1, GRTP1, GRXCR2, GSC, GSDMC, GSDMD,
GSG1L2, GSKIP, GSTP1, GSTT2, GTF2H3, GTF2IP5, GTF3C4, GTSE1, GUCA1C, GUCY1B2, GUCY2EP, GUSBP5, GXYLT1P4, H1-0, H2AC10P, H2AZP4, H2BW1, H3P6, HACD2, HAP1, HAS3, HAUS1P1, HCAR2, HCAR3, HCG4,
HCG4P11, HCG4P7, HCN3, HENMT1, HERC2P2, HERC2P3, HERC2P7, HERC2P9, HERC4, HERC5, HERC6, HEXD, HEXIM1, HFE, HGS, HHLA1, HIP1R, HK3, HLA-A, HLA-B, HLA-C, HLA-DRB4, HLA-DRB9, HLA-E, HLA-F,
HMGA1P3, HMGB1P14, HMGB1P27, HMGB1P46, HMGB2P1, HMGB3P13, HMGB3P4, HMGCR, HMGN1P14, HMX1, HNRNPA1P33, HNRNPA1P34, HNRNPA1P59, HNRNPA2B1, HNRNPA3, HNRNPA3P3, HNRNPA3P6, HNRNPH1, HOMER3, HOOK2, HORMAD1, HOXA1, HOXA10, HOXA2, HOXA3,
HOXA4, HOXA6, HOXA7, HOXA9, HOXB1, HOXC10, HOXC11, HOXC12, HOXC4, HOXD10, HOXD11, HOXD12, HOXD13, HOXD8, HOXD9, HPCA, HPCAL4, HRNR, HS6ST2, HSD17B7P1, HSD17B7P2, HSF4, HSH2D, HSPA1A, HSPA1B,
HSPA2, HSPA8P14, HSPH1, HTR2C, HTRA3, HYI, IBSP, IDO1, IFFO2, IFI16, IFI27, IFI27L1, IFI27L2, IFI44, IFI44L, IFIH1, IFIT1, IFIT2, IFIT3, IFNAR1, IFNE, IFNL1, IFNL3, IFNL3P1, IFNWP19,
IFNWP2, IFT43, IFT80, IGBP1P3, IGFBP3, IGFBP6, IGFL1, IGFL1P1, IGHMBP2, IGSF11, IGSF9, IKBKB, IKBKGP1, IKZF2, IL10RB, IL17RE, IL18, IL1A, IL1B, IL1R2, IL1RAP, IL1RN, IL20RA, IL24, IL33R,
IL36G, IL36R, IL36RN, IL37, IL38, IL4I1, IL4R, IL6, IL7, IL7R, IL9R, IL9RP3, ILDR1, INAVA, INKA1, INPP5E, INPPL1, IPO7P1, IQANK1, IQCJ-SCHIP1, IQGAP1, IRF1, IRF2BPL, IRF5, IRF6,
IRF7, IRF9, IRX2, IRX4, IRX6, ISCA2, ISG15, ISG20, ISL1, ITCH, ITGA3, ITGAM, ITGAX, ITGB1P1, ITGB2, ITGB4, ITGB6, ITGB7, ITGB8, ITIH6, ITPK1, ITPRIPL2, ITSN1, IVD, IVL,
IZUMO4, JADE2, JAG2, JDP2, JMJD7, JMJD7-PLA2G4B, JOSD1, JPH1, JPH2, JSRP1, KAT5, KATNIP, KCNB2, KCND1, KCND2, KCNH8, KCNJ1, KCNJ18, KCNK1, KCNK2, KCNN4, KCNQ1, KCNQ5, KCNT1, KCTD8,
KDF1, KDM2A, KDM4C, KDM5A, KHDC1L, KIF25, KIF26A, KIRREL1, KLC2, KLF2P1, KLF4, KLF5, KLHL25, KLHL3, KLHL30, KLHL36, KLHL5, KLK10, KLK13, KLK14, KLK4, KLK5, KLK6, KLK8, KLK9,
KRT13, KRT14, KRT15, KRT16, KRT16P1, KRT16P2, KRT16P3, KRT16P4, KRT16P5, KRT16P6, KRT17, KRT17P1, KRT17P2, KRT17P3, KRT17P4, KRT17P6, KRT18P34, KRT18P51, KRT18P59, KRT19, KRT27, KRT3, KRT32, KRT4, KRT5,
KRT7, KRT74, KRT75, KRT78, KRT8, KRT80, KRT83, KRT86, KRT87P, KRT8P30, KRT8P37, KRT9, KRTAP4-1, KRTAP5-7, KRTAP5-9, KRTAP9-12P, KRTCAP3, KTN1, KYAT3, L2HGDH, L3MBTL1, LAD1, LAMA2, LAMA5, LAMB3,
LAMC2, LAMP1, LAMP2, LAMP3, LAMTOR3P1, LAP3P2, LBH, LCAT, LCN1P1, LCN2, LDAF1, LFNG, LGALS3BP, LGALS9C, LGMN, LGR6, LHFPL1, LHX1, LHX3, LHX5, LHX8, LIF, LIME1, LIMK2, LINC00431,
LINC01556, LINS1, LIPE, LIPJ, LIPM, LITAF, LMNTD2, LMX1B, LONRF2P1, LOXHD1, LOXL2, LOXL4, LPAL2, LPAR1, LPAR3, LPIN3, LRAT, LRATD1, LRATD2, LRG1, LRRC34, LRRC45, LRRC7, LRRC71, LRRC77P,
LRRC9, LRRFIP1P1, LRRIQ3, LRRIQ4, LRRK1, LTB, LTB4R, LTB4R2, LTBP2, LTBR, LTC4S, LTO1, LXN, LY6D, LY6K, LYPD3, LYPD5, LYPD6B, LYSET, M6PR, MAB21L3, MAB21L4, MACROH2A2, MAGEA4, MAL2,
MAN1B1, MAP10, MAP3K11, MAP3K9, MAPK13, MAPK6P2, MAPK8IP3, MARCKSL1P1, MARK1, MARVELD3, MAT2B, MATN2, MBP, MC2R, MCCC1, MCM3AP, MCOLN3, MDFI, ME3, MEAK7, MED22, MED30, MEGF10, MEPE, MEST,
MET, MFNG, MFSD2A, MGAM, MICAL2, MICALL1, MICALL2, MICOS10-NBL1, MICU3, MIDEAS, MIPEPP3, MISP, MKNK1, MKRN2OS, MKRN3, MKRN4P, MLH3, MLKL, MLNR, MMP1, MMP10, MMP12, MMP13, MMP14, MMP28,
MMP7, MMRN2, MOAP1, MOB3C, MOSPD2, MOV10, MPP2, MPZL2, MR1, MRGPRX3, MROH1, MROH6, MRPL11, MRPS6, MRTFA, MSC, MSH5-SAPCD1, MSLN, MSLNL, MST1R, MT1E, MT1JP, MTATP6P13, MTBP, MTCO1P2,
MTHFD1, MTHFD2P1, MTHFSD, MTMR11, MTSS2, MUC2, MUC20, MUC20P1, MUC4, MUS81, MUSK, MUTYH, MVP, MX1, MXRA5, MXRA5Y, MYH14, MYH3, MYL9, MYLK2, MYLK4, MYO1B, MYO3B, MYOF, MYOG,
MYOT, MYPN, MYZAP, MZT1P2, NAGS, NAP1L3, NAP1L4P2, NAPRT, NAPSA, NBPF26, NCAPD2, NCEH1, NCF1B, NCF1C, NCF2, NDOR1, NDUFB1, NDUFB4P11, NDUFS5P2, NDUFV1, NECTIN1, NECTIN4, NEK8, NEK9, NELFB,
NETO2, NEURL1B, NEURL3, NEURL4, NEUROG2, NF1P11, NFAM1, NFATC2IP, NFATC4, NFKB1, NFRKB, NGB, NGFR, NHLH2, NHLRC1, NHLRC3, NHS, NHSL3, NIBAN1, NINJ2, NINL, NIPAL1, NIPAL2, NIPAL4, NKX1-2,
NKX2-1, NKX2-2, NKX2-3, NKX2-5, NKX2-8, NKX6-1, NLRC5, NLRP1, NLRP3P1, NME1-NME2, NMI, NMNAT2, NOP56P2, NOS2P2, NOTCH1, NOXA1, NOXO1, NPBWR1, NPC2, NPEPL1, NPIPA2, NPIPB15, NPIPB1P, NPIPB9, NPLOC4,
NPM2, NPR1, NPTXR, NPY4R, NPY4R2, NQO1, NR2E1, NRARP, NRDE2, NRG1, NRG2, NSMAF, NSUN7, NT5CP1, NTF3, NTF4, NTN1, NTRK2, NUAK2, NUDT16L2P, NUFIP2, NUMA1, NUMB, NUP50, NUTM1,
OAS1, OAS2, OAS3, OASL, OAT, OBSCN, OFCC1, OLFM5P, OLR1, OR10AE1P, OR10H1, OR11H4, OR11H6, OR11H7, OR11N1P, OR1F1, OR1F2P, OR2A13P, OR2A14, OR2A7, OR2AD1P, OR2AF1P, OR2C1, OR2H1, OR2U1P,
OR2V1, OR4C6, OR52N2, OR56B4, OR5BH1P, OR5K2, OR7E115P, OR7E157P, OR7E161P, OR7E1P, OR7E22P, OR7E4P, OR7E91P, OR8R1P, OR9A4, OSBPL7, OTUB2, OTUD1, OVOL1, OVOL2, OXCT2P1, P2RX5, P2RY2, P3H2, P4HTM,
PABPC1, PABPC1P10, PABPC1P4, PACS1, PACSIN1, PACSIN2, PADI1, PADI2, PADI3, PADI4, PAIP1P1, PAK6, PANX2, PAPLN, PAPOLA, PAPPA2, PAQR6, PARP10, PARP14, PARP4P2, PARP6, PARP9, PATJ, PAWRP1, PAX6,
PAX9, PC, PCDH1, PCDH18, PCDH19, PCDHA11, PCDHA2, PCDHGB2, PCDHGB7, PCDHGC3, PCID2, PCMTD1P3, PCNX3, PCSK9, PDCD10, PDCD1LG2, PDCD5P1, PDGFB, PDGFD, PDK3, PDP1, PDPN, PDX1, PDXDC2P, PEAR1,
PENK, PERP, PEX11A, PFKFB1, PFKL, PGAM1P7, PGAP3, PGAP6, PGBP, PGLYRP1, PGLYRP3, PGM5P2, PGS1, PHC1P1, PHEX, PHF20L1, PHF21B, PHF5A, PHKG2, PHLDB1, PHYHIP, PI15, PICK1, PIDD1, PIK3C2G,
PILRB, PIM3, PITPNM1, PITX2, PJVK, PKD1P1, PKM, PKN2, PKP1, PKP2, PKP3, PLA2G4B, PLA2G6, PLAAT4, PLAT, PLAU, PLB1, PLBD1, PLCB4, PLCH2, PLD2, PLEC, PLEK2, PLEKHA7, PLEKHG3,
PLEKHG5, PLEKHN1, PLEKHS1, PLGRKT, PLIN1, PLPP6, PLSCR1, PLXNA1, PLXNA2, PLXNB1, PLXNB3, PMEL, PML, PMPCA, PNLDC1, PNMA6A, PNMA6B, PNN, POLD2P1, POLD4, POLDIP3, POLG, POLRMTP1, PORCN, POTEA,
POU2AF3, POU2F3, POU5F1P6, POU6F2, PPARA, PPCS, PPFIA1, PPIE, PPL, PPM1N, PPP1CA, PPP1R13L, PPP1R14BP3, PPP1R26, PPP1R3G, PPP2R5E, PPP4R3A, PPP4R4, PPT1, PPT2-EGFL8, PRAM1, PRB3, PRDX2P4, PRICKLE3, PRIMA1,
PRKAG2, PRKAG3, PRKCH, PRKXP1, PRMT2, PROM2, PROX2, PROZ, PRPF38B, PRPS1P2, PRR15, PRR25, PRR34, PRR5, PRR5-ARHGAP8, PRRC2B, PRRG2, PRRG4, PRSS16, PRSS21, PRSS22, PRSS29P, PRSS30P, PRSS41, PRSS8,
PSAP, PSEN1, PSG1, PSIP1, PSMB10, PSMB8, PSMB9, PSMC1, PSMC1P1, PSME1, PSME2, PSORS1C2, PSPC1P1, PSPHP1, PTAFR, PTCD3, PTCHD3P3, PTGES, PTGFRN, PTGR2, PTGS1, PTK2B, PTK6, PTK7, PTP4A2P1,
PTPN6, PTPRE, PTPRF, PTPRK, PTPRQ, PTPRR, PXN, PYCARD, PYROXD2, PYY, QSOX2, RAB19, RAB1B, RAB25, RAB34, RAB38, RAB4B-EGLN2, RAB7B, RABEP2, RAC2, RAD1P2, RAD21, RAD52, RAET1L, RAG1,
RANBP6, RANGAP1, RAP1AP, RAPGEF3, RAPGEFL1, RAPSN, RARB, RARG, RARRES1, RARRES2P1, RARRES2P4, RASAL1, RASAL2, RASEF, RASGRF1, RASSF10, RASSF6, RBBP8NL, RBM14-RBM4, RBM25, RBM43P1, RBM47, RBM4B, RBMS1P1, RBMXP2,
RCC2P1, RCE1, REC8, RECQL5, REEP4, RELA, RETNLB, RFPL3S, RGL2, RGL3, RGPD1, RGPD2, RGS20, RHBDF1, RHBDL1, RHBDL2, RHCG, RHOBTB2, RHOD, RHOF, RHPN1, RIBC2, RIC1, RIGI, RIMS2,
RIN1, RIN3, RIPK3, RIPK4, RLN1, RLN2, RNASE7, RNASEH2C, RNF112, RNF144B, RNF180, RNF207, RNF213, RNF220, RNF224, RNF2P1, RNLS, RNPC3, ROGDI, ROPN1B, RPE65, RPL12P23, RPL12P4, RPL21P10, RPL23AP6,
RPL34P22, RPL35P1, RPL35P5, RPL36AP43, RPL36P4, RPL37P1, RPL39, RPL4P4, RPL7P28, RPL7P42, RPL9P29, RPL9P30, RPS11P1, RPS12P2, RPS12P26, RPS15AP12, RPS20P33, RPS23P3, RPS29, RPS3AP54, RPS6P8, RPSA, RPSAP14, RPSAP21, RPSAP54,
RPSAP61, RPSAP63, RPSAP66, RPTN, RRP7BP, RSAD2, RSPO4, RSRP1, RTL6, RTP4, RUFY4, RUNDC3A, RXRA, RYR1, S100A10, S100A16, S100A2, S100A3, S100A9, S1PR5, SAA1, SAA2, SAA2-SAA4, SACK1B, SACK1E,
SACK1H, SALL3, SALL4, SALL4P7, SAMD12, SAMD15, SAMD9, SAMD9L, SAMM50, SAP25, SART1, SAXO1, SAXO4, SBK3, SCEL, SCGB3A2, SCHIP1, SCNN1A, SCPEP1, SCUBE1, SDC4, SDHAP2, SDR16C5, SEC16A, SEL1L,
SELENOO, SELENOS, SEMA3A, SEMA3C, SEMA3D, SEMA3E, SEMA4A, SEMA4B, SEPTIN12, SERBP1P6, SERINC2, SERPINB13, SERPINB5, SERPINE3, SF3B2, SF3B3, SFN, SFTPC, SFTPD, SGCE, SH2B1, SH2D3A, SH3BP1, SH3GL2, SH3RF2,
SHANK2, SHISA3, SHISAL2A, SIAH3, SIGLEC30P, SIPA1, SIRT7, SIX4, SKA2, SLAMF8, SLC12A4, SLC15A3, SLC16A5, SLC16A8, SLC1A3, SLC20A2, SLC22A13, SLC22A14, SLC22A15, SLC25A5P1, SLC25A5P5, SLC25A6P5, SLC26A11, SLC26A7, SLC28A1,
SLC2A1, SLC2A6, SLC2A9, SLC34A1, SLC34A3, SLC35A3, SLC37A1, SLC38A10, SLC39A2, SLC41A3, SLC44A2, SLC44A3, SLC44A3-AS1, SLC44A5, SLC46A2, SLC47A2, SLC48A1, SLC4A10, SLC4A3, SLC4A9, SLC52A1, SLC52A3, SLC5A12, SLC5A3, SLC67A1-AS,
SLC6A10P, SLC6A11, SLC6A13, SLC6A15, SLC6A17, SLC6A7, SLC71A1, SLC7A5, SLC9A7P1, SLC9A9, SLCO1A2, SLCO1B1, SLCO1B3, SLCO1B7, SLCO3A1, SLCO6A1, SLFN11, SLFN12, SLFN13, SLFN5, SLITRK3, SLX1A, SLX1B, SMAD3, SMCO2,
SMDT1, SMIM10L2A, SMIM22, SMN1, SNAI2, SNAP91, SNAPC4, SNCAIP, SNCG, SNHG33, SNN, SNRPA1, SNW1, SNX19, SNX19P3, SNX32, SOCS5P2, SON, SOX1, SOX15, SOX2, SOX30, SOX7, SP140L, SP8,
SPACA3, SPACA4, SPACA7, SPAG17, SPATA20, SPATA6L, SPIDR, SPIN1, SPINK5, SPINK9, SPINT1, SPINT2, SPMAP2, SPNS3, SPOCD1, SPOCK3, SPRR1B, SPRR4, SPTBN5, SPTSSB, SQLE, SQSTM1, SRC, SREK1, SRGAP3,
SRP68P2, SRP68P3, SRP9P1, SRPX2, SRRM2, SRSF11, SRSF2, SRSF5, SSH3, ST13, ST13P15, ST13P3, ST13P4, ST13P6, ST14, ST6GALNAC2, ST6GALNAC5, STAC, STAG3L5P, STAP2, STARD5, STAT4, STAT6, STEAP4, STK10,
STK25P1, STK31, STK38, STON2, STX16, STX16-NPEPL1, STX19, STXBP3, STYK1, SUDS3, SUDS3P1, SULT1A3, SULT4A1, SUMO2P13, SUN2, SUPT20HL1, SURF1, SUSD4, SVOPL, SYCP2L, SYK, SYN2, SYNDIG1L, SYNE2, SYNPO,
SYT1, SYT12, SYT17, SYT8, SYTL1, TACSTD2, TAF1C, TAF2, TAP1, TAPBPL, TAS2R38, TAS2R62P, TAX1BP3, TBC1D2, TBC1D22A, TBC1D29P, TBC1D3B, TBC1D3C, TBC1D3L, TBC1D3P5, TBC1D9B, TBCD, TBL1XR1, TBX6, TCAF2P1,
TCEA1, TCF20, TCF24, TCF7L1, TCHH, TCHHL1, TCIRG1, TCTN2, TDP1, TDRD5, TEF, TEKT5, TELO2, TEN1-CDK3, TEP1, TEPSIN, TESMIN, TEX21P, TEX29, TFAP2A, TFAP2C, TFCP2L1, TFDP1, TFPI2, TG,
TGFA, TGFB2, TGM1, TGM4, TH, THAP12P5, THAP12P7, THAP12P8, THNSL2, THOC3, THSD1, THSD7B, TICAM2, TICRR, TIGD3, TINAGL1, TJAP1, TJP2, TJP3, TK1, TK2, TLR2, TLR3, TLX3, TM2D3,
TM9SF2, TMBIM6, TMC4, TMC5, TMED10, TMED10P2, TMEM125, TMEM151A, TMEM156, TMEM171, TMEM184A, TMEM184B, TMEM202, TMEM255A, TMEM265, TMEM270, TMEM40, TMEM51, TMEM52B, TMEM61, TMEM63C, TMEM74, TMEM87A, TMPOP2, TMPRSS11A,
TMPRSS11E, TMPRSS13, TMPRSS4, TNFAIP2, TNFRSF1A, TNFRSF25, TNFSF10, TNFSF12, TNFSF13, TNK1, TNNI2, TNNT3, TNRC18P3, TNRC6A, TNS3, TNS4, TOB2, TOR4A, TOX, TP53BP1, TP53TG3D, TP53TG3E, TP53TG3F, TP63, TPBG,
TPCN2, TPSP2, TPT1P13, TPTE2P5, TRABD, TRADD, TRAFD1, TRAM1L1, TRANK1, TRAV13-2, TRERF1, TRIM16, TRIM16L, TRIM17, TRIM22, TRIM29, TRIM34, TRIM38, TRIM53BP, TRIM6, TRIM6-TRIM34, TRIM80P, TRIML2, TRIO, TRIOBP,
TRIP11, TRMU, TRPC4, TRPC7, TRPM2, TRPV1, TRPV4, TRPV5, TRPV6, TSC1, TSLP, TSNAXIP1, TSPAN1, TSPAN15, TSPAN2, TSPAN9, TSPYL5, TSSK1B, TSTD1, TTC14, TTC22, TTC38, TTC39B, TTC7B, TTC8,
TTLL10, TTLL5, TUBB7P, TUBB8, TUBB8B, TUBB8P7, TUBB8P8, TUBBP5, TUBGCP3, TVP23C-CDRT4, TWIST2, TXNRD1, TYRP1, TYSND1, UAP1L1, UBA52P6, UBA7, UBD, UBE2A, UBE2L6, UBE2SP2, UBFD1, UBR5, UBR7, UBTFL9,
UCN2, UCP3, UGT1A4, UGT1A6, UGT2A1, UHRF2, ULBP2, ULK4P1, UNC119, UNC13D, UNC5A, UNC93B1, UNC93B2, UNGP3, UOX, UPF3A, UPF3AP2, UPF3B, UPK2, UPK3B, USB1, USP32P2, USP43, USP51, VAMP1,
VANGL2, VASH1, VAV2, VAX1, VCL, VDR, VEGFC, VGLL1, VGLL2, VIPR1, VMP1, VN1R21P, VRK1, VSIG8, VSIR, VSTM5, VSX1, VSX2, VWA1, VWA2, VWA3A, VWF, WASH4P, WBP2NL, WDR17,
WDR45B, WDR47, WDR5, WDR59, WDR72, WDR73, WDR89, WDR90, WFDC2, WLS, WNT10A, WNT3A, WNT4, WNT7A, WNT7B, WNT9A, WTAPP1, WWC1, XCL1, XDH, XIAP, XRCC6, YLPM1, YWHAZ, ZACN,
ZBED2, ZBED4, ZBTB1, ZBTB18, ZBTB25, ZBTB45P1, ZBTB45P2, ZC3H14, ZC3H7B, ZDHHC1, ZDHHC20, ZDHHC21, ZDHHC23, ZFP57, ZFYVE1, ZFYVE16, ZGLP1, ZHX2, ZIC1, ZMAT1, ZNF137P, ZNF165, ZNF256, ZNF300, ZNF319,
ZNF341, ZNF354C, ZNF384, ZNF385A, ZNF410, ZNF418, ZNF469, ZNF488, ZNF572, ZNF597, ZNF718, ZNF750, ZNF772, ZNF785, ZNF816-ZNF321P, ZNFX1, ZSCAN12P1, ZSCAN23, ZSCAN31
